Organism: Homo sapiens
Source: ChEA3 tissue library, osteoblast
Content: genes co-expressed with the factor in samples of this tissue

Co-expressed genes (300):
HOXA3, HOXA7, HOXA2, HOXD8, HOXA1, HOXA5, HOXA10, HOXD3, HOXC5, HOXC4, AC009336.19, HOXC6, HOXA4, LHX9, HOXD9, HOXD4, MYPN, HOXC10, SRGAP1, HOXC9, HOXC8, RAPGEF3, HOXA11, RPS20P22, RNASET2,
RP11-231C14.4, RAC2, JSRP1, CABIN1, NPIPB3, HOXA6, TBX15, LLNLF-176F2.1, HOXA13, PPFIA4, NPIPA7, VEGFC, SOX13, NUS1P1, GTF2IP20, DCLK2, LDHAP7, CD68, SRPK3, AC098614.2, FGF7P1, PRDM8, PARP3, IL7R, BARX1,
HSBP1L1, ICAM2, SCN8A, POLM, CENATAC, GTF2IP13, SLC27A1, KRT8P13, ADCY4, SH3TC1, PRR29, SKAP2, OSBPL3, EVX1, RIPK3, ZBTB7A, ECM1, MRI1, MYO18A, CTD-2021A8.3, RP11-274B21.2, RP11-544O24.2, RP3-507I15.1, LDOC1, NDUFC2-KCTD14,
RELN, FOXI3, NRN1, COMP, IGFBP6, ACSS3, ELL2, TCEA1P2, LLGL1, FTH1P3, RPS2P48, RPS4XP11, MTND5P11, EEF1A1P16, RP11-334L9.1, C11orf21, KIAA2013, LDHAP4, HLA-DPB1, RP11-834C11.12, AC104843.3, RP11-934B9.3, SPDYE5, MTND2P9, ELFN2,
HNRNPA1P52, RP11-166B2.1, ARHGEF34P, STAG3L3, MAPK3, MTND2P28, BNIP3P1, ARID3A, RPL23AP30, CCL28, SVIL, PPP1R16A, RP11-665C16.9, EEF1A1P11, MGST1, RP11-474G23.1, ABCC3, ZBTB38, FAM86HP, SAFB2, ENOSF1, UNC119, ATP5MGP2, EEF1A1P12, EEF1A1P5,
SNAPC4, TRIM8, FGFR1, ROS1, HIP1R, SMG6, TENT5D, RPS26P34, SPATA20, TCEA3, HOXC11, CCDC74A, SKINT1L, PPL, PPP1R14BP3, NFASC, RP11-568K15.1, RP1-317E23.6, ANKRD2, CRAT, SNRPFP1, STK4, CARS2, PMS2CL, ADAMTS16,
CTB-63M22.1, TPM3P8, HNRNPDP1, RHOT1P3, RP11-51F16.8, RWDD4P2, RP11-598P20.5, RP11-324J13.1, RPL3P4, RPL23AP58, CLK3, FDX1P1, RP11-255I10.1, RP11-681N23.1, CKS1BP3, CUL7, RPL18AP3, RCN1P2, RP11-234A1.1, TMEM94, CCDC74B, RP11-212D19.4, PFKL, ABCC11, AC003006.7,
RP11-436H11.1, KDM4B, EP400, MTATP6P1, NBEAL1, MTND4P12, HOXD1, FST, RP11-77K12.1, MSI2, RPL36AP15, RPS4XP20, RP11-267N12.2, FTH1P15, HNRNPA1P14, AC108938.5, DOK1, BMS1P15, BAIAP2L1, RERGL, LA16C-60H5.7, KRTAP1-5, ASNSP4, HMGN2P23, RP11-481E4.1,
MAGEC3, CYP4F35P, RP11-244H3.4, SNRPEP4, H6PD, APOL1, RP11-85G20.2, CLASRP, FTH1P4, AC006486.9, RP11-261C10.7, FAM86B1, KB-226F1.4, VWA1, RP11-1012A1.4, ATP2A3, FTLP10, SPTLC1P1, ANTXR2, GOLM1, TRIM25, RPS4XP22, RP11-713H12.1, USF2, PTPRN2,
WDR90, PXN, RP11-543B16.2, HMGN2P3, CAPN15, FRMPD4, REC8, HOXD10, HOXB2, APBB1IP, AC243587.1, HMGN2P5, SPDYE16, FAM86FP, TMEFF2, SHROOM1, RP11-206L10.2, CTC-512J14.7, HMGB1P9, CITED2, NKX2-2, SNAPC1, SEMA3C, CASP8, AC022210.2,
MT-ND4, STMN2, RP1-179P9.3, DPH1, VN1R2, ALKBH5, RP4-576H24.4, HERC4, TBC1D2, MAST3, HTR6, RP11-566K11.2, TPBG, GS1-184P14.2, RP3-437C15.1, ECHDC3, SPEF2, ANKRD20A5P, RP11-193H5.2, CH507-396I9.7, FER1L4, AGAP5, OSBPL5, PHF21A, RP11-15H20.2,
FTH1P16, DPP7, FAM20A, AC024592.12, FTH1P23, SNX19P3, PAMR1, HLA-DPA1, FAM111A, AC009302.2, TRAM2, RPL36AP55, DYRK1B, FOXG1, RPL36AP39, SH2B2, IGFBP3, MTND4LP30, PDK1, NKX3-2, CNN2P4, IFI30, KCP, ATF7IP2, KCNQ3

Transcription factor: HOXA9 (homeobox A9)
